Organism: Danio rerio
Source: Gene Ontology annotations
Aspect: biological process
Evidence codes: IBA biological aspect of ancestor; IEA electronic annotation; ISS sequence or structural similarity

Genes annotated directly (5):
- uqcc3 (ubiquinol-cytochrome c reductase complex assembly factor 3): involved in, ISS
- apooa (apolipoprotein O, a): involved in, IEA
- chchd6a (coiled-coil-helix-coiled-coil-helix domain containing 6a): involved in, ISS
- dnajc11b (DnaJ heat shock protein family (Hsp40) member C11b): involved in, IBA; IEA
- micos13: involved in, ISS; IBA

GO term: cristae formation
The assembly of cristae, the inwards folds of the inner mitochondrial membrane.
Identifier: GO:0042407
Parent terms: is a inner mitochondrial membrane organization
